Gene list: r1 part of basomedial reticular formation
Species: Mus musculus (genes given as human orthologs)
Database: Harmonizome dataset Allen Brain Atlas Adult Mouse Brain Tissue Gene Expression Profiles
Set type: tissue
Association: gene-tissue associations by differential expression of gene across tissues
Measurement: gene expression by in situ hybridization

High expression (384):
VIPR2 NYX OR4Q3 GNAT2 MAP2K4 CDC6 RTN4IP1 SLC46A2 KLHDC8A TONSL TESPA1 SEC24A FOXF1 RAB5A ALDH1A1 LOC100129520 SMARCA4 ITSN1 FAM47A DBX1 LRRC69 CLRN3 PLOD1 ASPA REG3A
LPAR1 SLC7A5 NKAIN4 SYNJ1 RAVER1 MOBP DDIAS BARD1 RIDA NLRP6 RRAGA DNAJC5G KDM2B NSUN6 CPM UBL3 SPA17 PGGHG NECAP1 BRCA2 SCARB2 CERS2 PIGY OR5A1 PTGER4
DGLUCY SACK1D BRDT BLMH PCDHB16 MMP23B TUFM PLEKHG3 TWIST2 SOX10 JAM3 LOC728637 YWHAQ PPP4R1 MCEMP1 COXFA4L3 MITD1 AAMDC NUDCD1 VCL SEMA4D TPH2 EFCAB5 NDRG1 ODF4
TRIM50 GPR37 ITPKC UNC5B TMC1 WFDC8 NPC1 ELOVL1 PMS1 PI15 HGD RAD51 PLIN3 TALDO1 SLC40A1 PDILT MFSD2B NDE1 TEDDM1 NEUROG3 GATM GUCY2F OLIG1 FA2H BBS5
OR1L8 CCDC158 LTN1 EHF DNAJB8 SPEM1 TTYH2 PUF60 UGT8 EFCAB11 HINT3 PTPRU OR52H1 PAFAH1B3 CLDN11 SHKBP1 TFAP2D PPP1R14A CLEC5A SLC6A3 STAT6 WSCD1 PSMG1 SUV39H2 CDCA7
SLC27A3 SLC22A3 PPM1A NDOR1 MED30 MAPK8IP1 UBE2G2 FGD5 RMDN2 CISH CARHSP1 PLEKHH1 EEF1D FOXA1 ARMCX6 GJB3 CDC50B DYNC1H1 PLD1 CD81 BCL2L1 IL22RA1 ARHGEF10 VWF USP39
MTRR FCF1 PRR5L ITPK1 GTF2A1L RNMT CHRNA5 GPT2 PLB1 SDHAF3 S100A16 NT5C3A CSF1 NT5E SLC10A4 NTF3 GSTM1 GUCY2C SLC18A2 NOX3 KLK6 CDH23 C19orf53 ATM FBP2
ARHGAP23 SLC25A27 IBA57 CNR2 GGCX ATRAID KLB TRIM7 DAZAP2 STAT2 COPZ2 SLC17A8 TSSK4 SDAD1 CHAF1A C11orf86 SPMIP5 CRISPLD2 ACTB GJC3 MAP2K6 USF2 SLC6A4 CHCHD1 CAND2
ZMPSTE24 NTSR1 GPR55 KLHL18 SHCBP1 SLC16A3 DNAJC25 PTGER2 DCP1B SLAIN2 RIPK3 ANKS3 PHLPP1 CRYBG2 AGPAT4 EN1 CCP110 CCDC124 VSTM4 NSUN4 DLL4 DHPS UXT TUBGCP3 CRYAB
LRRC18 ERAP1 BBC3 NKG7 MOG CMTM5 HOGA1 DISP1 SERINC5 TEX36 MRFAP1 LRRC3B KCND3 DDC UBE2J1 ST6GAL2 CRYBA2 SLC25A42 SELENOP ZNF558 ANXA1 RAB8A USP50 RAB30 CLIC4
ANKRD24 SPG11 PLEKHF2 SLC35H1 RECQL4 ASB1 MRPL39 ALDH1L1 LRRN4CL GPAT2 ZNF397 MUC6 GPX4 USHBP1 PADI2 SOX8 TFAP2C CDH8 SUFU ST3GAL3 DAAM2 LETMD1 TMEM132C INO80C EVL
MOSPD3 FMO2 ANKRD28 PHYKPL TMEM63A SCN9A PACS2 CABP4 RBM6 ZPLD1 SNAPIN TNFRSF14 ABRA TTF2 CHRNB1 BCL2 CHRAC1 ZNF638 PHOSPHO2 UPK3B VPS52 CRX CHTF18 COPA CD180
GLTP SAG ACSS2 MNS1 MRPL35 MLLT1 TSPAN2 TEKTL1 SECISBP2L LSS SPSB1 APOB ANLN TSKU EIF4G2 IKZF1 FAM184A CSHL1 TEX11 KYAT1 GK2 VWA1 KANK4 CCDC71L ROPN1L
DENND1B GTF3C6 GLS TNFRSF17 MYO1D LIX1 RIGI SNCAIP CNN1 ZNF276 GOLGA7 CLU INSIG1 CTNS SLC16A12 EPCAM BORA AKR1B1 OAT PAQR5 EIF3L CD82 NUDT15 PIK3C2B SIRT2
GLUL CHIC2 TBL3 NFKB2 METTL15 RGN ANXA4 CNGA1 COA4 RBPMS2 THAP12 IL2RG EXD1 BPNT1 ENTPD1 CPXM1 GNG11 EIF2B3 TRMO GRHL2 ESD AFP ABCC12 LAMA5 CHRNB3
CASP9 ITGB4 TMEM238 APLP1 TIMD4 DUSP11 PLP1 CD3G FGD6

Low expression (331):
PHETA2, ADAM21, FIGLA, EIF2A, OR6K2, TRAT1, ZCWPW1, AXIN2, FIRRM, PLCB2, FBXO36, ZNF616, CAPG, IGFN1, DENND4C, VSIG10L, BAZ1A, STPG3, C9orf50, EYA2, WNT10A, FNDC3B, HSF1, CFAP157, RAB3D,
SHC4, IL18RAP, MAP3K14, GLIPR2, ARHGEF19, KLK10, TMEM215, FEZF2, MNMIP1, SKA1, PLPPR1, C1orf146, PCDHA13, PCGF5, TMEM273, VEGFC, CFAP96, COX7A1, KCNK18, PKP2, DYTN, PDE7B, UGT2B7, MTARC2, ITPA,
DHX40, OTUB2, FOXK1, MZF1, TRIM11, RTN4RL2, WNT7A, TXK, RNASE11, GKN1, ING5, NLRP12, CENPP, SLCO4C1, NSMCE4A, CPA3, NEK3, DNAL1, CDH12, GAL3ST2, COP1, DBX2, USP46, ZNF274, TTLL10,
CEP57L1, TMOD4, SLC41A1, GMEB2, HIVEP3, SACK1A, OR52J3, NRG3, NPM3, TSACC, IL7, PPP3CA, KLK12, FRAS1, PRR15L, IRX4, STAG3, PBX1, CCDC57, MAFB, WBP11, OXNAD1, DNHD1, SYCP1, MYCL,
XPA, NR4A3, SLC46A1, C19orf67, SRA1, TUBAL3, DUSP18, SAPCD2, ZC3H3, TTC16, MDFIC, BTBD9, CLEC18B, FLVCR1, TDRD6, GDPGP1, USP28, MRO, SERTAD1, PRRG3, PRRG2, HIF1AN, MYBPC1, SYT10, REV1,
ORC2, TBL1X, UHRF2, SSU72, FAM81A, TMEM236, GPR156, OR6F1, BMP1, TMBIM4, DNAAF3, KCNG1, GRIPAP1, DOT1L, TSLIG2, FXYD4, ITGB1BP2, PCDHGA1, ZFP37, PEX6, URB1, MYO7A, RAPGEF2, UGT1A1, FSTL4,
SEC24D, MRPL57, TARDBP, CNFN, TEN1, NQO1, PRR29, DHTKD1, HSCB, ITGAE, GNG10, MYO9B, ZNF787, VSIG4, STAC, ORC5, SLC12A9, BAG4, GLMN, MTHFS, IPMK, DRC5, TTC13, CSAD, KANSL1L,
TPH1, CCDC122, HAS2, GFER, FER1L5, TIMM13, RNF146, MSTN, EFCC1, HK2, NMNAT1, GABRA5, WNK4, PHACTR2, GSTK1, KRT34, CDK1, MISP, MGAT4A, ENOPH1, CALHM6, NEK7, PBLD, TMTC1, ODAD2,
TNS4, KLF12, DSC3, PCDHB5, BBIP1, CRYGB, ZFAND1, CRTC1, PPDPF, TBX4, PARP4, FBXL21P, LTO1, RUNX1T1, C7orf25, ADAMDEC1, PRDM15, C11orf68, EQTN, CCDC146, ZNF416, BHLHE23, PRSS27, GPATCH2L, BOLL,
RILP, S100A13, GRPR, MCTP1, BDKRB2, KLK7, PEX11G, IL5RA, RGR, SLC68A1, FCGR1A, CKAP2, NSD1, NFAM1, WDFY1, BCL2L11, LTBR, TFAP2B, CHIT1, BNIP1, SORBS1, CHD1, ZMAT1, AASDH, MTMR3,
FBXO47, LOC728763, BRD2, KCNK4, EIF1AD, NIPAL2, DENND1A, TET3, PHRF1, SLC34A3, IFI44L, INS, F9, LPAR4, HABP2, SNAI2, PSMD8, TCHHL1, DPEP2, OAS3, CHAC2, SRSF7, DLG5, RTP2, ZDHHC21,
TNFRSF13B, CD300A, PFKFB4, REM2, AP4S1, SLC35F3, CSNK1A1, DNAH5, LYPD5, ARMC2, C1QTNF9B, RUMY1, AMBP, PDE8B, NAA50, NR2C2AP, DSC2, MED9, PARD3B, CCR9, POR, AHDC1, PRKAA2, CNBP, SLC16A8,
DNAI3, SLC35C1, PUS3, EXOSC6, CFAP299, TCF20, VPS45, KDM5C, GPR174, PPIL4, KCTD16, INSM1, SPMIP8, ROBO3, ATP13A1, MAPK7, SIRPB1, BATF3, TMEM202, MYO1H, ARPC5L, BLVRB, TNFRSF25, QTRT2, GK5,
LAYN, CCDC182, ARL16, IZUMO1, PIK3R1, CACNA1S
